# abnormal free fatty acids level

Organism: Rattus norvegicus
Source: Rat Genome Database, Mammalian Phenotype annotations

any anomaly in the concentration of the fatty acids which occur in plasma as a result of lipolysis in adipose tissue or when plasma triacyglycerols are taken into tissues

Genes whose perturbation gives this phenotype (1):
- Gper1 (G protein-coupled estrogen receptor 1): PMID:30354811

Further genes annotated to more specific terms (4):
Mc4r, Ldlr, Gck, Cd36

Identifier: MP:0010358
Synonyms: abnormal FFA level; abnormal free fatty acid level; abnormal non-esterified fatty acids level
Parent terms: is a abnormal fatty acids level
Child terms with annotated genes: abnormal circulating free fatty acids level (4); increased liver free fatty acids level (1)
